Organism: Homo sapiens
Source: GenCC gene-disease validity submissions

Genes (1):
- PRNP (prion protein (Kanno blood group)): strong (autosomal dominant, Genomics England PanelApp); strong (autosomal dominant, Labcorp Genetics (formerly Invitae)) PMID:8698234 PMID:12420099; supportive (autosomal dominant, Orphanet) PMID:10790216 PMID:20301407

Disease: inherited Creutzfeldt-Jakob disease
Identifier: MONDO:0007403
